Transcription factor: MSANTD3 (Myb/SANT DNA binding domain containing 3)
Species: Homo sapiens
Database: ChEA3 tissue library, osteoblast
Content: genes co-expressed with the factor in samples of this tissue

Co-expressed genes (300):
SERTAD1, TXN, SMS, LIN7B, DTD1, TMED1, ZFAND2A, TEX30, CHCHD3, MYEOV, CIB1, ATP6V1D, MZT1, RPS28P7, MANF, IER3IP1, PPP1R14B, ZNF267, CGAS, FABP5, TMEM70, ICAM3, SEC61B, THAP10, MED18,
SNRPB2, POMP, PPCDC, ABHD11, PDCL3, SUGT1, TMEM208, ZNF492, PLGRKT, TIMM21, MGST3, SFR1, FUOM, CHCHD4, SEC61G, PRPS2, COX16, MIS18A, NOL7, ATOX1, CYCS, CEP15, DYNLL1, ZNRD2, FABP5P7,
PSMD12, SDHB, PSMD14, XDH, GLRX2, PFDN2, TFPT, EDF1, ATG3, CACYBP, KCMF1, PYM1, LAMTOR5, HAT1, CHCHD6, GTF2E2, CAMK4, BCL7C, ARPC3, CENPS, S100A2, CMC1, MPHOSPH6, GNG5, PLEKHA8P1,
MT1L, BOLA3, CAMTA1, GPN3, MED10, CINP, PSMA7, MIX23, SSBP1, TBCA, PLPPR5, TIMM10, ATP6V1G1, SDF2L1, PLAUR, LLPH, TXNDC17, SYNJ2BP-COX16, CDKN2D, DNLZ, DPCD, NUDT15, CREM, POLR3K, POLR2J,
CMC2, PFDN1, DMC1, PSMD8, SEC11C, CFAP45, UCHL5, PRELID3B, MIMS1, GUK1, ANKRD39, EIPR1, VDAC1, POP7, CDC123, CLIC1, BOLA2, BRK1, MT1E, BRI3BP, CCDC59, NOP16, FAM174C, RPL26L1, B9D2,
SORCS3, SNRPD1, EPCAM, PSMD9, MRPL20, SH2D1B, TIPIN, TTF1, FAM216A, MRPL18, SPDL1, MRPS28, GMNN, ADK, C9orf40, COX17, IFT25, BCL7A, RPGR, RPF1, CIAO2B, UBE2T, MICOS13, ALOX12B, RARS1,
MRPL14, TMEM141, NAA20, TIMM13, SMIM29, NAP1L6P, CFAP20, TMEM107, SNRPD3, IDH3A, MTRF1L, PRDX1, ZNF576, PCMT1, EXOSC3, NTAQ1, DUSP12, TBCB, ATP6V1F, RNF168, MRPL36, FDX2, RPP25, MRPL39, LRRC74BNL,
NDUFC2, TRDMT1, TOMM40, LRR1, ENOPH1, AGAP2, PSMC1, ZNF788P, ATP5PD, ASF1A, JMJD6, RBM34, NDUFA6, SKA1, ASL, ACP1, AP1S2, RP11-345J4.5, RBBP8, NDUFAF2, AK6, C8orf88, MND1, HRAS, GGH,
RLIG1, UBE2N, NOP10, HSPE1, TOMM6, CENPN, PTRH2, PDCD5, DRAP1, ATP5ME, CHLSN, TMA16, DBI, RPL36AL, MAGOH, THOC7, LYSMD2, C5orf34, CH17-13I23.3, NDUFB2, MAGOHB, TOMM5, RPS19BP1, TXNL4A, SNRPE,
GNG2, MAIP1, ANAPC11, UQCC4, IFT22, CHURC1-FNTB, MRPL35, PPIH, CHCHD1, TSR3, POLR2I, NDUFA7, GALE, STARD3NL, ELAPOR1, CCNQ, SLC35B1, RPL23AP82, COA6, ERCC1, NEDD8, ELOC, SFT2D1, SLF1, BOLA2B,
UXT, ABRACL, CISD3, RFC4, COQ3, CCDC167, APOO, RASSF1, MRPL40, DNAAF10, APIP, RFX6, ATP6V1E1, GTF2F2, TXNDC9, MNAT1, HSPA14, ARL16, SKA3, NDUFB8, YEATS4, MEA1, MRPS17, ZNF66, CARD19,
PSMB1, LSM6, ANAPC15, SNRPA1, SSNA1, PSMD4, SNRPF, TEN1, MRPL47, GCSH, TPRKB, CCDC124, ZNF367, MRPL23, CTC-441N14.4, NDUFV2, GNL2, UBA52, CKLF, MRPS12, FRG1, PPP1R7, CNRIP1, TMEM54, EIF4E
